Organism: Mus musculus
Source: miEAA, GO Annotations indirect mature

microRNAs (9):
- mmu-miR-125a-5p
- mmu-miR-142a-5p
- mmu-miR-15a-5p
- mmu-miR-17-5p
- mmu-miR-30e-5p
- mmu-miR-3110-5p
- mmu-miR-346-5p
- mmu-miR-351-5p
- mmu-miR-5125

microRNA set: phosphatidylinositol 3-kinase complex, class III (GO:0035032)
